CNGB1-related retinopathy
Homo sapiens, GenCC gene-disease validity submissions

Identifier: MONDO:0800403

Genes (1):
- CNGB1 (cyclic nucleotide gated channel subunit beta 1): definitive (autosomal recessive, ClinGen) PMID:11379879 PMID:15557452
